Organism: Homo sapiens
Source: Harmonizome dataset GO Biological Process Annotations 2025
Set type: biological process
Association: gene-biological process associations from curated gene annotations
Measurement: association by literature curation

Genes (9):
- LHX8 (LIM homeobox 8)
- ROBO2 (roundabout guidance receptor 2)
- LHX6 (LIM homeobox 6)
- PLXNA3 (plexin A3)
- RAPGEF2 (Rap guanine nucleotide exchange factor 2)
- SCYL2 (SCY1 like pseudokinase 2)
- ATP7A (ATPase copper transporting alpha)
- FGFR2 (fibroblast growth factor receptor 2)
- WNT5A (Wnt family member 5A)

Gene list: forebrain neuron development
The process whose specific outcome is the progression of a neuron that resides in the forebrain, from its initial commitment to its fate, to the fully functional differentiated cell. (Gene Ontology, GO_0021884)
Link: http://amigo.geneontology.org/amigo/term/GO:0021884
